TARDBP (Homo sapiens): relations recorded in curated interaction databases

TARDBP interacts with ABTB1 (IntAct) [PMID 32814053]; ACE2 (BioGRID) [PMID 36057605]; ACTB (BioGRID) [PMID 29715546]; ACTBL2 (BioGRID) [PMID 29715546]; ADAR (IntAct/BioGRID) [PMID 20020773, 32814053]; ADRB2 (BioGRID) [PMID 23798571]; ADSS2 (BioGRID) [PMID 27684187]; AGO2 (BioGRID) [PMID 20020773]; AGR2 (BioGRID) [PMID 30575818]; AHCY (IntAct) [PMID 28877994]; AHCYL1 (BioGRID) [PMID 22939629]; AHNAK (BioGRID) [PMID 20020773]; AIMP2 (BioGRID) [PMID 35546148]; AIRE (BioGRID) [PMID 27365398]; ALDH2 (BioGRID) [PMID 29715546]; ANKRD13D (IntAct) [PMID 32814053]; ANLN (BioGRID) [PMID 31586073]; ANXA8 (IntAct) [PMID 32814053]; AP1B1 (BioGRID) [PMID 35831314]; AP1G1 (BioGRID) [PMID 35831314]; AP1M1 (BioGRID) [PMID 35831314]; AP2B1 (IntAct) [PMID 32814053]; APEX1 (BioGRID) [PMID 28986522]; APP (IntAct/BioGRID) [PMID 21832049, 32814053]; AR (BioGRID) [PMID 32814769, 35785414].
TARDBP interacts with ARF6 (IntAct) [PMID 17353931]; ARHGAP1 (BioGRID) [PMID 35831314]; ARHGEF10L (BioGRID) [PMID 32203420]; ARHGEF17 (BioGRID) [PMID 32203420]; ARHGEF28 (BioGRID) [PMID 22941224]; ARL16 (IntAct/BioGRID) [PMID 32814053, 35844135]; ASB13 (IntAct) [PMID 32814053]; ASB3 (IntAct) [PMID 32814053]; ASB9 (IntAct) [PMID 32814053]; ASIC4 (IntAct) [PMID 32814053]; ASPH (BioGRID) [PMID 20020773]; ATF1 (BioGRID) [PMID 20720006, 26334913, 35271311, 35831314]; ATF3 (IntAct) [PMID 32814053]; ATG16L1 (BioGRID) [PMID 30196744]; ATG7 (IntAct) [PMID 32814053]; ATIC (BioGRID) [PMID 22939629]; ATP1B1 (BioGRID) [PMID 29715546]; ATP1B2 (BioGRID) [PMID 29715546]; ATP5F1A (BioGRID) [PMID 20020773]; ATP6V1B1 (IntAct) [PMID 32814053]; ATXN2 (IntAct/DIP/BioGRID) [PMID 20740007, 26344197]; ATXN2L (BioGRID) [PMID 20020773]; BAG1 (BioGRID) [PMID 34428256]; BAG2 (BioGRID) [PMID 20020773]; BAG6 (IntAct/BioGRID) [PMID 32814053, 35542047].
TARDBP interacts with BAHD1 (IntAct) [PMID 32814053]; BAP1 (BioGRID) [PMID 35446349]; BCLAF1 (BioGRID) [PMID 20020773]; BEX5 (IntAct) [PMID 32814053]; BIRC3 (BioGRID) [PMID 30948266]; BIRC5 (IntAct) [PMID 32814053]; BMI1 (IntAct/BioGRID) [PMID 24457600, 34316702]; BRCA1 (BioGRID) [PMID 18391021]; BRD4 (BioGRID) [PMID 32416067]; BTBD1 (IntAct) [PMID 32814053]; BTD (BioGRID) [PMID 35831314]; BTF3 (BioGRID) [PMID 33644029]; C1QBP (BioGRID) [PMID 20020773]; C6orf141 (IntAct) [PMID 32814053]; C8orf48 (IntAct) [PMID 32814053]; CAND1 (IntAct/BioGRID) [PMID 21145461]; CAPRIN1 (BioGRID) [PMID 20020773]; CASP3 (BIND) [PMID 16179924]; CASP7 (BIND) [PMID 16179924]; CAV1 (IntAct/BioGRID) [PMID 31980649]; CBLB (IntAct) [PMID 32814053]; CBLC (IntAct) [PMID 32814053]; CBX2 (IntAct) [PMID 32814053]; CCAR2 (BioGRID) [PMID 20020773]; CCIN (IntAct) [PMID 32814053].
TARDBP interacts with CCNF (BioGRID) [PMID 31577344, 33729478, 35231559, 36114006]; CCNO (HPRD) [PMID 15231747]; CDC16 (IntAct) [PMID 32814053]; CDC23 (IntAct) [PMID 32814053]; CDC37 (BioGRID) [PMID 16611982]; CDC5L (IntAct/BioGRID) [PMID 20020773, 20467437]; CDK4 (BioGRID) [PMID 20020773]; CDK9 (BioGRID) [PMID 26209609, 27684187]; CELF1 (IntAct/BioGRID) [PMID 20020773, 29395067, 32814053]; CEP290 (IntAct/BioGRID) [PMID 26638075]; CEP70 (IntAct) [PMID 32814053]; CFAP100 (IntAct) [PMID 32814053]; CFTR (IntAct/BioGRID) [PMID 26618866, 31324722, 36012204]; CHD2 (IntAct) [PMID 29153328]; CHEK2 (IntAct/BioGRID) [PMID 23178491]; CHMP2A (BioGRID) [PMID 29715546]; CHMP4C (BioGRID) [PMID 31586073]; CIC (BioGRID) [PMID 29844126]; CIT (BioGRID) [PMID 31586073]; CKB (BioGRID) [PMID 29715546]; CLN5 (BioGRID) [PMID 29715546]; CLPP (IntAct) [PMID 32814053]; CNP (BioGRID) [PMID 29715546]; CORO1A (BioGRID) [PMID 29715546]; CPSF1 (BioGRID) [PMID 20020773].
TARDBP interacts with CRLF3 (IntAct) [PMID 32814053]; CRY1 (IntAct) [PMID 23133559]; CSNK1D (IntAct) [PMID 32814053]; CSTF1 (BioGRID) [PMID 26344197]; CTDSPL2 (BioGRID) [PMID 26674342]; CTNNB1 (BioGRID) [PMID 27684187]; CTSB (BIND) [PMID 16179924]; CTTN (IntAct) [PMID 28877994]; CUL2 (BioGRID) [PMID 26751167]; CUL3 (IntAct/BioGRID) [PMID 21145461, 35563538]; CUL7 (BioGRID) [PMID 24711643]; CYLD (BioGRID) [PMID 27591049]; DAP3 (BioGRID) [PMID 20020773]; DBF4 (IntAct/BioGRID) [PMID 30021884]; DCAF7 (IntAct) [PMID 32814053]; DCAF8 (IntAct) [PMID 32814053]; DCD (BioGRID) [PMID 20020773]; DDI2 (IntAct) [PMID 32814053]; DDRGK1 (BioGRID) [PMID 32807901]; DDX1 (BioGRID) [PMID 35831314]; DDX17 (IntAct/BioGRID) [PMID 20020773, 32814053, 35831314]; DDX21 (BioGRID) [PMID 20020773, 35271311]; DDX39B (BioGRID) [PMID 29715546]; DDX3X (IntAct/BioGRID) [PMID 20020773, 32814053, 35831314]; DDX41 (IntAct) [PMID 25920683].
TARDBP interacts with DDX5 (IntAct/BioGRID) [PMID 20020773, 32814053, 35831314]; DDX50 (BioGRID) [PMID 20020773]; DDX6 (BioGRID) [PMID 20020773]; DEAF1 (IntAct) [PMID 32814053]; DHX15 (BioGRID) [PMID 35831314]; DHX30 (BioGRID) [PMID 20020773]; DHX36 (BioGRID) [PMID 20020773]; DHX57 (BioGRID) [PMID 20020773]; DHX9 (BioGRID) [PMID 20020773, 35271311]; DIMT1 (BioGRID) [PMID 20020773]; DNAJA3 (IntAct) [PMID 32814053]; DNAJB2 (BioGRID) [PMID 26936937]; DNAJB6 (BioGRID) [PMID 20020773]; DOT1L (BioGRID) [PMID 35850772]; DPF1 (IntAct) [PMID 32814053]; DPP9 (IntAct) [PMID 32814053]; DPYSL2 (BioGRID) [PMID 35831314]; DSC1 (BioGRID) [PMID 20020773]; DSP (BioGRID) [PMID 20020773]; DYRK1A (BioGRID) [PMID 30773093]; EED (IntAct/BioGRID) [PMID 24457600, 32814053]; EEF1A1 (BioGRID) [PMID 29715546]; EEF1G (BioGRID) [PMID 20020773]; EEF2 (BioGRID) [PMID 20020773]; EIF2S3 (BioGRID) [PMID 20020773].
TARDBP interacts with EIF3A (BioGRID) [PMID 20020773]; EIF3B (BioGRID) [PMID 20020773]; EIF3C (BioGRID) [PMID 20020773]; EIF3F (IntAct) [PMID 32814053]; EIF3H (BioGRID) [PMID 20020773]; EIF3I (BioGRID) [PMID 20020773]; EIF4G1 (BioGRID) [PMID 20020773]; EIF4G3 (BioGRID) [PMID 20020773]; ELAVL1 (IntAct/BioGRID) [PMID 20020773, 32814053]; ELAVL2 (BioGRID) [PMID 20020773]; EMC6 (BioGRID) [PMID 29715546]; ENKUR (IntAct) [PMID 32814053]; ENO1 (BioGRID) [PMID 29715546]; ENO2 (BioGRID) [PMID 29715546]; EPHA2 (IntAct/BioGRID) [PMID 28514442]; EPHB2 (IntAct) [PMID 32814053]; ESR1 (BioGRID) [PMID 23403292]; ESR2 (IntAct) [PMID 25604459]; ESRP1 (IntAct) [PMID 32814053]; EWSR1 (BioGRID) [PMID 29884807, 35831314]; EXOC5 (IntAct) [PMID 32814053]; EXOSC10 (BIND/IntAct/BioGRID/HPRD) [PMID 15231747]; EZH2 (BioGRID) [PMID 36517590]; FAM117B (IntAct) [PMID 32814053]; FAM120A (BioGRID) [PMID 20020773].
TARDBP interacts with FAM98A (BioGRID) [PMID 20020773]; FAM98C (IntAct) [PMID 32814053]; FAM9A (IntAct) [PMID 32814053]; FANCD2 (BioGRID) [PMID 31180492]; FBL (BioGRID) [PMID 20020773]; FBXL5 (IntAct) [PMID 32814053]; FBXO4 (IntAct) [PMID 32814053]; FBXO6 (BioGRID) [PMID 22268729]; FBXO7 (BioGRID) [PMID 27503909]; FKBP4 (BioGRID) [PMID 35831314]; FLNB (BioGRID) [PMID 26344197]; FLOT2 (BioGRID) [PMID 29715546]; FN1 (BioGRID) [PMID 19738201]; FNDC3A (BioGRID) [PMID 32963011]; FOXA1 (BioGRID) [PMID 27926873]; FOXC1 (BioGRID) [PMID 34551306]; FUBP3 (BioGRID) [PMID 20020773]; FUS (IntAct/BioGRID) [PMID 20720006, 26334913, 27615052, 32814053, 35271311, 35831314]; FZR1 (BioGRID) [PMID 33306668]; G3BP1 (BioGRID) [PMID 20020773, 26777405, 35007165]; G3BP2 (BioGRID) [PMID 20020773]; GABARAPL2 (IntAct) [PMID 20562859]; GABPB1 (IntAct) [PMID 32814053]; GAPDH (BioGRID) [PMID 29715546]; GATA3 (IntAct/BioGRID) [PMID 35140242].
TARDBP interacts with GATA4 (BioGRID) [PMID 35182466]; GET4 (BioGRID) [PMID 35542047]; GFAP (BioGRID) [PMID 29715546]; GIGYF2 (BioGRID) [PMID 20020773]; GLDC (BioGRID) [PMID 34244482]; GLUL (BioGRID) [PMID 29715546]; GMFB (BioGRID) [PMID 26344197]; GMPPA (IntAct) [PMID 32814053]; GNB2 (IntAct/BioGRID) [PMID 28514442, 32814053]; GNL3 (BioGRID) [PMID 20020773]; GOLPH3 (BioGRID) [PMID 35831314]; GORASP2 (BioGRID) [PMID 35831314]; GOT2 (BioGRID) [PMID 29715546]; GPM6A (BioGRID) [PMID 29715546]; GPSM3 (IntAct) [PMID 32814053]; GRSF1 (BioGRID) [PMID 20020773]; GTPBP3 (IntAct) [PMID 32814053]; H1-10 (BioGRID) [PMID 20020773]; H1-3 (BioGRID) [PMID 20020773]; H4C1 (BioGRID) [PMID 30804502]; H4C11 (BioGRID) [PMID 30804502]; H4C12 (BioGRID) [PMID 30804502]; H4C13 (BioGRID) [PMID 30804502]; H4C14 (BioGRID) [PMID 30804502]; H4C15 (BioGRID) [PMID 30804502].
TARDBP interacts with H4C16 (BioGRID) [PMID 30804502]; H4C2 (BioGRID) [PMID 30804502]; H4C3 (BioGRID) [PMID 30804502]; H4C4 (BioGRID) [PMID 30804502]; H4C5 (BioGRID) [PMID 30804502]; H4C6 (BioGRID) [PMID 30804502]; H4C8 (BioGRID) [PMID 30804502]; H4C9 (BioGRID) [PMID 30804502]; HDAC4 (BioGRID) [PMID 27684187]; HDAC6 (IntAct/BioGRID) [PMID 19910924, 23703321, 32814053]; HELZ (BioGRID) [PMID 20020773]; HES4 (IntAct) [PMID 32814053]; HLA-B (IntAct) [PMID 17353931]; HNRNPA0 (BioGRID) [PMID 20020773]; HNRNPA1 (BioGRID) [PMID 17643375, 20020773, 22446626, 34079125]; HNRNPA2B1 (IntAct/DIP/BioGRID) [PMID 19383787, 20020773, 25678563]; HNRNPA3 (BioGRID) [PMID 20020773]; HNRNPAB (BioGRID) [PMID 20020773]; HNRNPC (IntAct/BioGRID) [PMID 20020773, 32814053]; HNRNPD (BioGRID) [PMID 29715546]; HNRNPDL (IntAct/BioGRID) [PMID 20020773, 32814053, 35831314]; HNRNPH1 (IntAct/BioGRID) [PMID 20020773, 26760575, 29725819, 32814053, 35831314]; HNRNPH2 (IntAct/BioGRID) [PMID 26496610]; HNRNPK (IntAct/BioGRID) [PMID 22939629, 32814053]; HNRNPL (BioGRID) [PMID 35271311].
TARDBP interacts with HNRNPM (BioGRID) [PMID 20020773, 35831314]; HNRNPR (IntAct/BioGRID) [PMID 20020773, 22939629, 32814053]; HNRNPU (IntAct/BioGRID) [PMID 20020773, 32814053, 35831314]; HNRNPUL1 (IntAct/BioGRID) [PMID 20020773, 32814053, 35831314]; HNRNPUL2 (BioGRID) [PMID 20020773]; HSD17B10 (BioGRID) [PMID 26344197]; HSP90AA1 (BioGRID) [PMID 20804554, 33908654]; HSPA1A (BioGRID) [PMID 32687490]; HSPA1B (BioGRID) [PMID 32687490]; HSPA4 (BioGRID) [PMID 20020773, 20804554, 26936937, 33908654]; HSPA5 (BioGRID) [PMID 20020773]; HSPA7 (BioGRID) [PMID 32687490]; HSPA8 (BioGRID) [PMID 20020773, 27684187]; HSPB1 (BioGRID) [PMID 26344197]; HSPH1 (BioGRID) [PMID 20020773]; HULC (BioGRID) [PMID 32572027]; IAH1 (BioGRID) [PMID 35831314]; ID2 (IntAct) [PMID 32814053]; IFI35 (IntAct) [PMID 32814053]; IGF2BP2 (IntAct/BioGRID) [PMID 20020773, 32814053]; IGF2BP3 (IntAct) [PMID 32814053]; ILF2 (BioGRID) [PMID 20020773, 35831314]; ILF3 (IntAct/BioGRID) [PMID 20020773, 32814053, 35831314]; INS (BioGRID) [PMID 32457219]; IP6K3 (IntAct/BioGRID) [PMID 26496610].
TARDBP interacts with IQSEC1 (IntAct) [PMID 32814053]; IRAK1 (BioGRID) [PMID 21903422]; IRAK2 (IntAct/BioGRID) [PMID 21903422]; IRF9 (HPRD) [PMID 16169070]; ITGA4 (BioGRID) [PMID 22623428]; JADE3 (IntAct) [PMID 32814053]; JUN (IntAct) [PMID 25609649]; JUP (BioGRID) [PMID 20020773]; KBTBD4 (IntAct/BioGRID) [PMID 32814053, 35379950]; KCNK3 (IntAct) [PMID 36012204]; KCTD15 (IntAct) [PMID 32814053]; KCTD17 (IntAct) [PMID 32814053]; KHDRBS2 (BioGRID) [PMID 17643375]; KHSRP (BioGRID) [PMID 20020773]; KIF14 (BioGRID) [PMID 31586073]; KIF20A (BioGRID) [PMID 31586073]; KIF23 (BioGRID) [PMID 31586073]; KIF4B (BioGRID) [PMID 26344197]; KLF15 (IntAct) [PMID 32814053]; KLF16 (IntAct/BioGRID) [PMID 35140242]; KLHL17 (IntAct) [PMID 32814053]; KLHL20 (IntAct) [PMID 32814053]; KLHL22 (IntAct) [PMID 32814053]; KLHL26 (IntAct) [PMID 32814053]; KLHL32 (IntAct) [PMID 32814053].
TARDBP interacts with KLHL36 (IntAct) [PMID 32814053]; KPNA2 (BioGRID) [PMID 20020773]; KPNA4 (IntAct) [PMID 26571498]; KRTAP9-2 (IntAct) [PMID 32814053]; L3MBTL3 (IntAct) [PMID 32814053]; LARP1 (BioGRID) [PMID 20020773]; LARP4 (BioGRID) [PMID 20020773]; LCMT2 (BioGRID) [PMID 26344197]; LDHA (BioGRID) [PMID 29715546]; LDHAL6B (IntAct) [PMID 32814053]; LGALS9C (IntAct) [PMID 32814053]; LNX1 (IntAct) [PMID 32814053]; LNX2 (IntAct) [PMID 32814053]; LONRF2 (IntAct) [PMID 32814053]; LRPAP1 (BioGRID) [PMID 35831314]; LRRC15 (BioGRID) [PMID 20020773]; LRRK2 (IntAct) [PMID 31046837]; LSM12 (BioGRID) [PMID 20020773]; LSM6 (BioGRID) [PMID 24825905]; LSM8 (IntAct) [PMID 32814053]; LUC7L2 (BioGRID) [PMID 20020773]; MAGEC3 (IntAct) [PMID 32814053]; MAP1LC3A (IntAct) [PMID 20562859]; MAP2K1 (IntAct/BioGRID) [PMID 31980649]; MAP2K3 (BioGRID) [PMID 27684187].
TARDBP interacts with MAP4 (BioGRID) [PMID 20020773]; MAPK11 (IntAct) [PMID 32814053]; MAPT (IntAct/BioGRID) [PMID 35063084, 35831314]; MATR3 (IntAct/BioGRID) [PMID 20020773, 29511296, 29884807, 32814053]; MCM2 (BioGRID) [PMID 25963833]; MDH1 (BioGRID) [PMID 29715546]; MED10 (IntAct) [PMID 15175163]; MED19 (IntAct) [PMID 15175163, 32814053]; MED29 (IntAct) [PMID 15175163]; MED6 (BioGRID) [PMID 24825905]; MEN1 (BioGRID) [PMID 35850772]; METTL14 (IntAct/BioGRID) [PMID 29507755]; METTL27 (IntAct) [PMID 32814053]; METTL3 (IntAct/BioGRID) [PMID 29507755]; MGARP (IntAct) [PMID 32814053]; MIER1 (IntAct) [PMID 32814053]; MKRN2 (IntAct) [PMID 32814053]; MKRN3 (IntAct) [PMID 32814053]; MLC1 (IntAct) [PMID 32814053]; MNAT1 (IntAct) [PMID 32814053]; MOCS3 (IntAct) [PMID 32814053]; MOV10 (BioGRID) [PMID 20020773]; MPND (IntAct) [PMID 32814053]; MRPL12 (BioGRID) [PMID 20020773]; MRPL22 (BioGRID) [PMID 20020773].
TARDBP interacts with MRPL44 (BioGRID) [PMID 20020773]; MRPL48 (BioGRID) [PMID 20020773]; MRPS22 (BioGRID) [PMID 20020773]; MRPS27 (BioGRID) [PMID 20020773]; MRPS34 (BioGRID) [PMID 20020773]; MRTFA (IntAct) [PMID 32814053]; MSH2 (BioGRID) [PMID 35831314]; MSI1 (BioGRID) [PMID 20020773]; MSI2 (BioGRID) [PMID 20020773]; MTDH (BioGRID) [PMID 20020773]; MTF2 (IntAct) [PMID 32814053]; MTREX (BioGRID) [PMID 20020773]; MYBBP1A (BioGRID) [PMID 20020773]; MYC (IntAct/BioGRID) [PMID 29467282, 32814053, 36424410]; MYCN (BioGRID) [PMID 35013218]; MYH9 (BioGRID) [PMID 20020773]; NAA40 (BioGRID) [PMID 33916271]; NACA (BioGRID) [PMID 20020773]; NACC1 (BioGRID) [PMID 23022214]; NAPA (IntAct) [PMID 28877994]; NAPG (IntAct) [PMID 28877994]; NBEAL2 (IntAct) [PMID 29187380]; NCAM1 (IntAct/BioGRID) [PMID 28514442]; NCBP1 (BioGRID) [PMID 20020773]; NCF2 (IntAct/BioGRID) [PMID 28514442, 33961781].
TARDBP interacts with NCL (BioGRID) [PMID 20020773]; NDRG1 (BioGRID) [PMID 26344197]; NDRG3 (BioGRID) [PMID 26344197]; NFKB1 (IntAct) [PMID 25609649]; NHLRC2 (BioGRID) [PMID 35831314]; NKRF (BioGRID) [PMID 20020773]; NME4 (IntAct) [PMID 32814053]; NOP14 (BioGRID) [PMID 20020773]; NOP16 (BioGRID) [PMID 20020773]; NOP2 (BioGRID) [PMID 20020773]; NOP56 (BioGRID) [PMID 20020773]; NOP58 (BioGRID) [PMID 20020773]; NPEPL1 (BioGRID) [PMID 35831314]; NPM1 (BioGRID) [PMID 20020773]; NR2C2 (BioGRID) [PMID 30463901]; NSFL1C (IntAct/BioGRID/HPRD) [PMID 16169070, 32814053]; NTRK1 (BioGRID) [PMID 25921289]; NUBP2 (BioGRID) [PMID 22939629]; NUDCD2 (BioGRID) [PMID 32665550]; NUFIP2 (BioGRID) [PMID 20020773]; NUP43 (IntAct) [PMID 32814053]; NVL (IntAct) [PMID 32814053]; NXF1 (BioGRID) [PMID 20020773]; OPTN (BioGRID) [PMID 33545068]; OTUB1 (IntAct/BioGRID) [PMID 26752685, 32814053].
TARDBP interacts with OTUD7B (IntAct) [PMID 32814053]; OTX1 (IntAct) [PMID 32814053]; PABPC1 (BioGRID) [PMID 20020773, 35007165]; PABPC4 (BioGRID) [PMID 20020773]; PABPN1 (BioGRID) [PMID 20720006]; PACS1 (IntAct) [PMID 32814053]; PARP11 (IntAct) [PMID 32814053]; PATL1 (BioGRID) [PMID 20020773]; PATZ1 (IntAct) [PMID 32814053]; PAXIP1 (BioGRID) [PMID 22990118]; PBX4 (IntAct) [PMID 32814053]; PCBP1 (BioGRID) [PMID 20020773, 22939629, 27684187]; PCBP2 (BioGRID) [PMID 20020773]; PCMTD2 (IntAct) [PMID 32814053]; PDCD6 (BioGRID) [PMID 26344197]; PDHA1 (BioGRID) [PMID 29715546]; PDIA3 (BioGRID) [PMID 26344197]; PDZRN4 (IntAct) [PMID 32814053]; PGK1 (BioGRID) [PMID 29715546]; PHB1 (BioGRID) [PMID 27025967]; PHB2 (BioGRID) [PMID 29715546]; PHGDH (IntAct/BioGRID) [PMID 20020773, 28877994]; PJA1 (BioGRID) [PMID 35701899]; PKP1 (BioGRID) [PMID 20020773]; PLEKHA4 (BioGRID) [PMID 31091453].
TARDBP interacts with PLEKHA7 (IntAct) [PMID 28877994]; PLP1 (BioGRID) [PMID 33961781]; PML (BioGRID) [PMID 34795231]; POFUT2 (BioGRID) [PMID 35831314]; POLRMT (BioGRID) [PMID 20020773]; PPIA (BioGRID) [PMID 25678563]; PPM1E (IntAct/BioGRID) [PMID 27880917]; PPP1R15A (IntAct) [PMID 29109149]; PPP1R21 (IntAct) [PMID 32814053]; PPP3CA (BioGRID) [PMID 29715546]; PRC1 (BioGRID) [PMID 31586073]; PRKACB (BioGRID) [PMID 34244791]; PRKN (IntAct/BioGRID) [PMID 24298989, 28430587, 32814053, 32929329, 35256949, 35509820 and 1 more]; PRMT1 (BioGRID) [PMID 34728620]; PRPF19 (BioGRID) [PMID 20020773]; PRPF3 (BioGRID) [PMID 20020773]; PRPF8 (IntAct) [PMID 32814053]; PRPS1 (IntAct) [PMID 32814053]; PRRC2A (BioGRID) [PMID 20020773]; PRRC2C (BioGRID) [PMID 20020773]; PSMA3 (BioGRID) [PMID 22079093]; PSMA6 (BioGRID) [PMID 22939629]; PSMB10 (BioGRID) [PMID 29715546]; PSMB4 (IntAct) [PMID 32814053]; PSMB8 (IntAct) [PMID 32814053].
TARDBP interacts with PSMD1 (BioGRID) [PMID 35271311]; PSMD2 (IntAct) [PMID 32814053]; PTBP1 (IntAct/BioGRID) [PMID 20020773, 32814053]; PTBP3 (IntAct) [PMID 22575643]; PURA (BioGRID) [PMID 20020773]; PURB (BioGRID) [PMID 20020773]; PWP2 (BioGRID) [PMID 20020773]; PYM1 (BioGRID) [PMID 20020773]; QPCTL (BioGRID) [PMID 20020773]; RACK1 (BioGRID) [PMID 20020773, 24825905]; RAD18 (IntAct) [PMID 32814053]; RAF1 (BioGRID) [PMID 36244648]; RALY (BioGRID) [PMID 20020773, 35831314]; RANBP1 (BioGRID) [PMID 26344197]; RARA (BioGRID) [PMID 20020773]; RB1 (BioGRID) [PMID 35831314]; RBBP4 (IntAct) [PMID 32814053]; RBCK1 (IntAct) [PMID 32814053]; RBFOX3 (BioGRID) [PMID 26334913]; RBM10 (IntAct) [PMID 32814053]; RBM39 (BioGRID) [PMID 20020773, 28302793]; RBM45 (IntAct/BioGRID) [PMID 24825905, 26979993]; RBM46 (IntAct) [PMID 32814053]; RBMX (IntAct/BioGRID) [PMID 20020773, 32814053]; RBX1 (BioGRID) [PMID 30349055].
TARDBP interacts with RC3H2 (BioGRID) [PMID 30209976]; RECQL4 (BioGRID) [PMID 29229926]; RELA (IntAct) [PMID 24690380]; RFC4 (BioGRID) [PMID 20020773]; RHOA (BioGRID) [PMID 31871319]; RHOBTB1 (BioGRID) [PMID 31871319]; RICTOR (BioGRID) [PMID 35973513]; RMND5A (IntAct) [PMID 32814053]; RMND5B (IntAct) [PMID 32814053]; RNF10 (IntAct/BioGRID) [PMID 20020773, 32814053]; RNF112 (IntAct/BioGRID) [PMID 32814053, 35701899]; RNF113A (BioGRID) [PMID 35819319]; RNF126 (BioGRID) [PMID 35542047]; RNF138 (IntAct) [PMID 32814053]; RNF14 (IntAct) [PMID 32814053]; RNF166 (IntAct) [PMID 32814053]; RNF183 (IntAct) [PMID 32814053]; RNF2 (BioGRID) [PMID 24825905]; RNF220 (BioGRID) [PMID 35701899]; RNF4 (BioGRID) [PMID 24882209, 32521226]; RPA1 (BioGRID) [PMID 24332808]; RPA2 (BioGRID) [PMID 24332808]; RPA3 (BioGRID) [PMID 24332808]; RPL10 (BioGRID) [PMID 20020773]; RPL10A (BioGRID) [PMID 20020773].
TARDBP interacts with RPL11 (BioGRID) [PMID 20020773]; RPL12 (BioGRID) [PMID 20020773]; RPL13 (BioGRID) [PMID 20020773]; RPL13A (BioGRID) [PMID 20020773]; RPL14 (BioGRID) [PMID 20020773]; RPL15 (BioGRID) [PMID 20020773]; RPL17 (BioGRID) [PMID 20020773]; RPL18A (BioGRID) [PMID 20020773]; RPL19 (BioGRID) [PMID 20020773]; RPL21 (BioGRID) [PMID 20020773]; RPL22 (BioGRID) [PMID 20020773]; RPL23 (BioGRID) [PMID 20020773]; RPL23A (BioGRID) [PMID 20020773]; RPL26 (BioGRID) [PMID 20020773]; RPL28 (BioGRID) [PMID 20020773]; RPL3 (BioGRID) [PMID 20020773]; RPL31 (BioGRID) [PMID 20020773]; RPL32 (BioGRID) [PMID 20020773]; RPL35 (BioGRID) [PMID 20020773]; RPL4 (BioGRID) [PMID 20020773]; RPL5 (BioGRID) [PMID 20020773]; RPL6 (BioGRID) [PMID 20020773]; RPL7 (BioGRID) [PMID 20020773]; RPL7A (BioGRID) [PMID 20020773]; RPL8 (BioGRID) [PMID 20020773].
TARDBP interacts with RPL9 (BioGRID) [PMID 20020773]; RPL9P7 (BioGRID) [PMID 20020773]; RPL9P8 (BioGRID) [PMID 20020773]; RPLP0 (BioGRID) [PMID 20020773]; RPN1 (IntAct) [PMID 28877994]; RPP25 (BioGRID) [PMID 35831314]; RPRD1B (IntAct) [PMID 28877994]; RPS11 (BioGRID) [PMID 20020773]; RPS14 (BioGRID) [PMID 20020773]; RPS16 (BioGRID) [PMID 20020773]; RPS17 (BioGRID) [PMID 20020773]; RPS18 (BioGRID) [PMID 20020773]; RPS2 (BioGRID) [PMID 20020773]; RPS20 (BioGRID) [PMID 20020773]; RPS23 (BioGRID) [PMID 20020773]; RPS24 (BioGRID) [PMID 20020773]; RPS25 (BioGRID) [PMID 20020773]; RPS27A (DIP) [PMID 21666678]; RPS3 (BioGRID) [PMID 20020773]; RPS3A (BioGRID) [PMID 20020773]; RPS4X (BioGRID) [PMID 20020773]; RPS6 (BioGRID) [PMID 20020773]; RPS7 (BioGRID) [PMID 20020773]; RPS9 (BioGRID) [PMID 20020773]; RPSA (IntAct/BioGRID) [PMID 20020773, 28877994].
TARDBP interacts with RRBP1 (IntAct/BioGRID) [PMID 20020773, 28877994]; RRP1B (IntAct) [PMID 20926688]; RSPRY1 (IntAct) [PMID 28877994]; RUFY1 (BioGRID) [PMID 36282215]; RUVBL2 (BioGRID) [PMID 20020773]; RYBP (IntAct) [PMID 32814053]; SAFB (IntAct) [PMID 28877994]; SART1 (BioGRID) [PMID 20020773]; SCARNA22 (BioGRID) [PMID 22751105]; SCIN (BioGRID) [PMID 35831314]; SDAD1 (BioGRID) [PMID 20020773]; SDC4 (IntAct) [PMID 28877994]; SEC13 (IntAct) [PMID 28877994]; SEC23A (IntAct) [PMID 28877994]; SEC23B (IntAct) [PMID 28877994]; SEC24C (IntAct) [PMID 28877994]; SEH1L (IntAct) [PMID 28877994]; SEMA7A (IntAct) [PMID 28877994]; SEPHS1 (IntAct) [PMID 28877994]; SEPTIN2 (IntAct) [PMID 28877994]; SEPTIN7 (IntAct) [PMID 28877994]; SERBP1 (BioGRID) [PMID 20020773]; SERPINH1 (IntAct) [PMID 28877994]; SET (IntAct) [PMID 28877994]; SETD1A (IntAct) [PMID 28877994].
TARDBP interacts with SETD3 (BioGRID) [PMID 35831314]; SETDB1 (IntAct/BioGRID/HPRD) [PMID 16169070]; SF1 (IntAct) [PMID 28877994]; SF3B1 (BioGRID) [PMID 22939629]; SF3B3 (IntAct) [PMID 32814053]; SFN (BioGRID) [PMID 20020773]; SFPQ (IntAct/BioGRID) [PMID 26334913, 28877994]; SGF29 (IntAct) [PMID 28877994]; SGTA (IntAct) [PMID 28877994]; SH3GL1 (IntAct) [PMID 28877994]; SH3KBP1 (IntAct) [PMID 28877994]; SHKBP1 (IntAct) [PMID 28877994]; SIAH1 (IntAct) [PMID 32814053]; SIPA1L3 (IntAct) [PMID 28877994]; SKIC8 (IntAct) [PMID 32814053]; SLBP (IntAct) [PMID 28877994]; SLC25A1 (BioGRID) [PMID 27684187]; SLC25A23 (BioGRID) [PMID 20020773]; SLC25A5 (BioGRID) [PMID 20020773]; SLC44A5 (IntAct) [PMID 32814053]; SMARCD1 (IntAct) [PMID 32814053]; SMN1 (IntAct) [PMID 28877994]; SMN2 (IntAct) [PMID 28877994]; SMTN (IntAct) [PMID 28877994]; SMURF1 (IntAct) [PMID 32814053].
TARDBP interacts with SNCA (BioGRID) [PMID 36634849]; SND1 (BioGRID) [PMID 20020773]; SNIP1 (BioGRID) [PMID 30404004]; SNRNP200 (BioGRID) [PMID 20020773]; SNRNP70 (IntAct/BioGRID) [PMID 28877994, 29802200]; SNRPA1 (BioGRID) [PMID 20020773]; SNRPC (BioGRID) [PMID 35271311]; SNW1 (IntAct/BioGRID) [PMID 20467437, 28877994]; SNX9 (IntAct) [PMID 28877994]; SOCS6 (IntAct) [PMID 32814053]; SOD1 (BioGRID) [PMID 20933032]; SORBS1 (IntAct) [PMID 28877994]; SORBS2 (IntAct) [PMID 28877994]; SOX2 (BioGRID) [PMID 34732716]; SPAG8 (IntAct) [PMID 32814053]; SPATA22 (IntAct) [PMID 32814053]; SPINT1 (IntAct) [PMID 28877994]; SPOP (BioGRID) [PMID 32905556]; SPSB1 (IntAct) [PMID 32814053]; SPTAN1 (IntAct) [PMID 28877994]; SPTBN1 (IntAct) [PMID 28877994]; SQSTM1 (IntAct/BioGRID) [PMID 18584184, 22674379, 28877994]; SRBD1 (BioGRID) [PMID 20020773]; SRC (IntAct) [PMID 28877994]; SRPK1 (BioGRID) [PMID 20020773, 35831314].
TARDBP interacts with SRPRB (BioGRID) [PMID 22939629]; SRRM2 (IntAct) [PMID 28877994]; SRRT (IntAct/BioGRID) [PMID 20020773, 28877994]; SRSF6 (BioGRID) [PMID 20020773]; SRSF7 (BioGRID) [PMID 20020773]; SSB (BioGRID) [PMID 20020773]; SSR1 (IntAct) [PMID 28877994]; SSRP1 (BioGRID) [PMID 35271311]; STAMBP (IntAct) [PMID 32814053]; STAU1 (BioGRID) [PMID 20020773, 23125841]; STIP1 (BioGRID) [PMID 33908654]; STOML2 (IntAct) [PMID 28877994]; STON2 (IntAct) [PMID 28877994]; SWSAP1 (IntAct) [PMID 31665741]; SYMPK (IntAct) [PMID 32814053]; SYNCRIP (IntAct/BioGRID) [PMID 20020773, 22939629, 32814053]; TAF15 (BioGRID) [PMID 35831314]; TAGLN (IntAct) [PMID 32774160]; TASOR2 (IntAct) [PMID 32814053]; TBP (BioGRID) [PMID 35271311]; TBX22 (IntAct) [PMID 32814053]; TERF2 (IntAct) [PMID 32814053]; TEX101 (IntAct/BioGRID) [PMID 30097533]; TFE3 (BioGRID) [PMID 29715546]; THAP3 (IntAct) [PMID 32814053].
TARDBP interacts with TIAL1 (IntAct) [PMID 22193716, 29109149]; TIPARP (BioGRID) [PMID 35439318]; TMPO (BioGRID) [PMID 28902428]; TNFRSF14 (IntAct) [PMID 17353931, 32814053]; TOB1 (IntAct) [PMID 18377426, 32814053]; TOP1 (BioGRID) [PMID 20020773, 35271311]; TPI1 (BioGRID) [PMID 20020773]; TRIM11 (BioGRID) [PMID 34767673]; TRIM23 (IntAct) [PMID 32814053]; TRIM25 (BioGRID) [PMID 29117863]; TRIM28 (BioGRID) [PMID 20020773, 25882849, 29955894]; TRIM31 (BioGRID) [PMID 34650049]; TRIM45 (IntAct) [PMID 32814053]; TRIM67 (BioGRID) [PMID 36215168]; TRIM69 (IntAct) [PMID 32814053]; TRIM74 (IntAct) [PMID 32814053]; TRIM8 (IntAct) [PMID 32814053]; TRIM9 (IntAct) [PMID 32814053]; TRIP13 (BioGRID) [PMID 26344197]; TRMT1L (BioGRID) [PMID 20020773]; TRMT6 (BioGRID) [PMID 35831314]; TRMT61A (BioGRID) [PMID 35831314]; TSR1 (BioGRID) [PMID 20020773]; TTN (IntAct/BioGRID) [PMID 30021884]; TUBA1B (BioGRID) [PMID 20020773].
TARDBP interacts with TUBA1C (BioGRID) [PMID 29715546]; TUBA8 (BioGRID) [PMID 29715546]; TUBB (BioGRID) [PMID 20020773]; U2AF2 (BioGRID) [PMID 22939629]; U2SURP (BioGRID) [PMID 20020773]; UBA1 (BioGRID) [PMID 35831314]; UBA52 (DIP) [PMID 21666678]; UBA7 (IntAct) [PMID 32814053]; UBB (DIP) [PMID 21666678]; UBC (IntAct/DIP) [PMID 21666678]; UBE2E3 (BioGRID) [PMID 24825905]; UBE2L6 (BioGRID) [PMID 27684187]; UBE2V1 (IntAct) [PMID 32814053]; UBE3A (BioGRID) [PMID 29511261]; UBOX5 (IntAct) [PMID 32814053]; UBQLN1 (BioGRID) [PMID 19112176]; UBQLN2 (BioGRID) [PMID 23541532, 33277362]; UBQLNL (IntAct) [PMID 32814053]; UFL1 (BioGRID) [PMID 32807901]; UPF1 (BioGRID) [PMID 20020773]; UQCRC1 (BioGRID) [PMID 29715546]; UQCRC2 (BioGRID) [PMID 29715546]; USP10 (BioGRID) [PMID 20020773, 35007165]; USP13 (IntAct) [PMID 32814053]; USP2 (IntAct) [PMID 32814053].
TARDBP interacts with USP48 (IntAct) [PMID 32814053]; USP8 (BioGRID) [PMID 24825905]; VAV1 (IntAct/BioGRID) [PMID 32203420]; VAV3 (BioGRID) [PMID 32203420]; VCAM1 (IntAct/BioGRID) [PMID 19738201, 22623428]; VCP (BioGRID) [PMID 19237541, 20020773]; VDAC1 (BioGRID) [PMID 29715546]; VHL (IntAct/BioGRID) [PMID 26751167, 32814053]; VIRMA (BioGRID) [PMID 29507755]; VPS37A (IntAct) [PMID 32814053]; VSX2 (IntAct) [PMID 32814053]; WDR12 (IntAct) [PMID 32814053]; WDR5 (BioGRID) [PMID 33022573]; WDR83 (IntAct) [PMID 32814053]; WWOX (BioGRID) [PMID 24550385, 30619736]; WWP2 (IntAct) [PMID 32814053]; XPNPEP1 (BioGRID) [PMID 26344197]; XRCC5 (BioGRID) [PMID 20020773]; XRCC6 (BioGRID) [PMID 20020773, 30585729]; XRN1 (BioGRID) [PMID 20020773]; XRN2 (BIND/IntAct/BioGRID) [PMID 15231747, 20020773, 32814053]; YBX1 (IntAct) [PMID 32814053]; YBX3 (BioGRID) [PMID 20020773]; YTHDC2 (BioGRID) [PMID 20020773]; YTHDF2 (BioGRID) [PMID 20020773].
TARDBP interacts with YWHAE (BioGRID) [PMID 29715546]; YWHAZ (BioGRID) [PMID 29715546]; ZBTB24 (IntAct) [PMID 32814053]; ZBTB25 (IntAct) [PMID 32814053]; ZC3H11A (BioGRID) [PMID 20020773]; ZC3HAV1 (BioGRID) [PMID 20020773]; ZFAND2B (IntAct/BioGRID) [PMID 25416956]; ZFR (BioGRID) [PMID 20020773]; ZHX1 (IntAct/BioGRID) [PMID 16169070]; ZNF346 (BioGRID) [PMID 20020773]; ZNF366 (IntAct) [PMID 32814053]; ZNF581 (IntAct) [PMID 32814053]; ZNF746 (BioGRID) [PMID 25315684]; ZNF750 (BioGRID) [PMID 25228645]; ZRANB1 (BioGRID) [PMID 35944360]; ZSCAN1 (IntAct) [PMID 32814053].
TARDBP is in a complex with DDX1 (CORUM) [PMID 15531877]; DDX17 (CORUM) [PMID 15531877]; DDX3X (CORUM) [PMID 15531877]; DDX5 (CORUM) [PMID 15531877]; DGCR8 (CORUM) [PMID 15531877]; DHX15 (CORUM) [PMID 15531877]; DROSHA (CORUM) [PMID 15531877]; EWSR1 (CORUM) [PMID 15531877]; FUS (CORUM) [PMID 15531877]; HNRNPDL (CORUM) [PMID 15531877]; HNRNPH1 (CORUM) [PMID 15531877]; HNRNPM (CORUM) [PMID 15531877]; HNRNPU (CORUM) [PMID 15531877]; HNRNPUL1 (CORUM) [PMID 15531877]; ILF2 (CORUM) [PMID 15531877]; ILF3 (CORUM) [PMID 15531877]; RALY (CORUM) [PMID 15531877]; SRPK1 (CORUM) [PMID 15531877]; TAF15 (CORUM) [PMID 15531877].